slowing response on food variant WBPhenotype:0004028
Caenorhabditis elegans, WormEnrichr library Phenotypes WormBase 2018

Set type: genes associated with a phenotype

Genes (12):
- glr-1 (Glutamate receptor 1)
- dop-3 (Dopamine receptor 3)
- inx-16 (Innexin-16)
- ace-1 (Acetylcholinesterase 1)
- hlh-17 (Helix-loop-helix protein 17)
- pdfr-1 (Calcitonin receptor-like protein 1)
- cat-2 (Biopterin-dependent aromatic amino acid hydroxylase family profile domain-containing protein;Tyrosine 3-monooxygenase)
- 21ur-5298 (ncRNA)
- acc-1 (Acetylcholine-gated chloride channel subunit acc-1;Ligand-gated ion channel 50)
- gab-1 (Gamma-aminobutyric acid receptor subunit beta)
- mod-1 (Serotonin-gated chloride channel mod-1)
- ace-2 (Carboxylic ester hydrolase)
